GO term: ectopic germ cell programmed cell death
Species: Drosophila melanogaster
Database: Gene Ontology annotations
Description: Programmed cell death of an errant germ line cell that is outside the normal migratory path or ectopic to the gonad. This is an important mechanism of regulating germ cell survival within the embryo.
Identifier: GO:0035234
Synonyms: programmed cell death of ectopic germ cells; programmed cell death, ectopic germ cells
Parent terms: is a developmental process involved in reproduction; is a programmed cell death involved in cell development
Aspect: biological process
Evidence codes: IMP mutant phenotype; TAS traceable author statement

Genes annotated directly (12):
- Buffy (buffy): involved in, IMP PMID:23523076
- Debcl (Death executioner Bcl-2): involved in, IMP PMID:23523076
- Dronc (Death regulator Nedd2-like caspase): involved in, IMP PMID:23523076
- EndoG (Endonuclease G): involved in, IMP PMID:23523076
- HtrA2 (HTRA2-related serine protease): involved in, IMP PMID:23523076
- lok (loki): involved in, IMP PMID:20838898
- out (outsiders): involved in, TAS PMID:12814944
- p53 (p53): involved in, IMP PMID:20838898
- Pink1 (PTEN-induced putative kinase 1): involved in, IMP PMID:23523076
- Tre1 (Trapped in endoderm 1): involved in, TAS PMID:12814944
- wun (wunen): involved in, TAS PMID:12814944
- wun2 (wunen-2): involved in, TAS PMID:12814944
